Organism: Mus musculus
Source: Gene Ontology annotations
Aspect: biological process
Evidence codes: IEA electronic annotation; ISO sequence orthology

Genes annotated directly (1):
- Slc2a4 (solute carrier family 2 (facilitated glucose transporter), member 4): involved in, ISO; IEA

GO term: regulation of synaptic vesicle budding from presynaptic endocytic zone membrane
Any process that modulates the frequency, rate or extent of synaptic vesicle budding from presynaptic endocytic zone membrane.
Identifier: GO:0098694
Parent terms: is a regulation of organelle organization
Regulates: regulates synaptic vesicle budding from presynaptic endocytic zone membrane
